# Friedreich ataxia

Organism: Homo sapiens
Source: Enrichr library Rare Diseases GeneRIF ARCHS4 Predictions
Set type: genes associated with a disease
Resource: https://www.ncbi.nlm.nih.gov/gene/about-generif

Genes (200):
USF2, PHRF1, EEF1A2, MOGS, NELFB, LONP1, PLEKHM2, TRIP10, PTPN23, SBF1, DLST, WDTC1, SRCAP, SUPT6H, NACC1, AGPAT3, DUS1L, MYOM1, NCOR2, ADCY6, FBRS, GAK, PACSIN3, STRN4, PRR12,
NFIC, TLE5, NFE2L1, MAFK, ACTN2, NEURL4, TNS2, LRFN4, CTDNEP1, BAG6, TPCN1, DNM2, TNIP1, HSPB7, MYOM2, MYO18A, SH2B1, ZNF768, PTGES2, PPP1R12C, REXO1, ANKRD52, CEP170B, KLC2, RP11-958N24.1,
SDF4, CD81, STK11, KIF1C, ARHGEF11, TSPAN9, NUCB1, MLLT6, SCYL1, AKT1S1, U2AF2, UPF1, CLCN7, CDC42BPB, LDB3, REPIN1, PC, HSPB8, CLPTM1, EPN1, CARM1, ERF, ABCD1, EIF4G1, MYH7,
JMJD8, MINK1, SNRNP70, BTBD2, MCRIP2, TBC1D9B, GTPBP6, USP19, MYBPC3, MBD3, DOT1L, RPTOR, MGRN1, NFKB2, MFN2, SCRIB, PCNX3, ANAPC2, CDK18, TMEM63B, ILRUN, PTPA, RAPGEF1, NOP9, NPLOC4,
SLC41A1, ARHGDIA, ZNF598, PKD1P1, LIMS2, NUMA1, FASTK, SYMPK, CAPN15, FBRSL1, DVL1, TMEM259, S100A1, MAN2C1, ATXN2L, OGDH, MAST2, CNOT3, ESRRA, ITPK1, MYZAP, MAPK8IP3, SETD1A, MYOZ2, KDM5C,
SEC16A, SMG5, PKD1, ARHGEF10L, SLC12A4, PIM3, ZNF865, ZC3H7B, FABP3, TMEM129, FBXW5, CHERP, CKMT2, INF2, GSK3A, PRKACA, PDE4DIP, CAMTA2, ZMIZ2, ATN1, KMT2B, PPP6R2, RAB11FIP3, ZNF358, RAI1,
ATXN7L3, CIC, GRINA, GRAMD1A, MAPKAPK2, PTOV1, SYNPO, CENPB, PIP5K1C, SH3GLB2, BSG, PRPF19, INPPL1, RAB35, CHMP4B, ALDH4A1, ACADVL, MAP7D1, MYO1C, ZSWIM8, CPTP, SCAF1, CAPNS1, SLC25A10, RTEL1-TNFRSF6B,
CLUH, AKT1, SNTA1, RYR2, SLC12A7, INTS1, OGFR, ADCY5, TOM1L2, DVL3, PRRC2A, ACO2, HHATL, CLASRP, SLC4A2, SRRM2, CSNK1D, NPY6RP, HRC, MYL3, ATP2A2, CASQ2, LDHD, TAOK2, AP3D1
